Organism: Mus musculus
Source: Alliance of Genome Resources disease annotations
Evidence codes: IEA electronic annotation

Associated genes (3):
- Trmu (tRNA 5-methylaminomethyl-2-thiouridylate methyltransferase): implicated via orthology, IEA based on TRMU (Hsa)
- Nbas (neuroblastoma amplified sequence): implicated via orthology, IEA based on NBAS (Hsa)
- Rint1 (RAD50 interactor 1): implicated via orthology, IEA based on RINT1 (Hsa)

Further genes annotated to more specific terms (1):
Lars1

Disease: infantile liver failure syndrome
A syndrome that is characterized by acute liver failure, that occurs in the first year of life, which manifests with failure to thrive, hypotonia, moderate global developmental delay, seizures, abnormal liver function tests, microcytic anemia and elevated serum lactate.
Identifier: DOID:0080716
Parent terms: is a syndrome; is a Acute Liver Failure
Child terms with annotated genes: infantile liver failure syndrome 1 (1)
